Relations of Homo sapiens KATNAL2 in MSigDB transcription factor motif sets, through Pathway Commons

KATNAL2 has its expression controlled by FOXO4; NF1; PBX1; RFX1; SP1.